Organism: Homo sapiens
Source: miEAA, miRBase Seed family mature

microRNAs (1):
- hsa-miR-9899

microRNA set: GGGCGCC
